Organism: Sus scrofa
Source: Gene Ontology annotations
Aspect: cellular component
Evidence codes: IEA electronic annotation

Genes annotated directly (1):
- DAB2IP (DAB2 interacting protein): located in, IEA

GO term: parallel fiber
A parallel fiber results from the bifurcation of a cerebellar granule cell axon in the molecular layer into two diametrically opposed branches, that are oriented parallel to the long axis of the folium.
Identifier: GO:1990032
Parent terms: is a axon
